# 3-hydroxyisobutyrate dehydrogenase activity

Organism: Dictyostelium discoideum
Source: Gene Ontology annotations
Aspect: molecular function
Evidence codes: IBA biological aspect of ancestor; IEA electronic annotation

Catalysis of the reaction: 3-hydroxy-2-methylpropanoate + NAD+ = 2-methyl-3-oxopropanoate + NADH + H+.

Genes annotated directly (1):
- hibA (3-hydroxyisobutyrate dehydrogenase): enables, IEA; IBA

Identifier: GO:0008442
Parent terms: is a oxidoreductase activity, acting on the CH-OH group of donors, NAD or NADP as acceptor
